Organism: Homo sapiens
Source: ChEA3, ENCODE ChIP-seq library
Content: genes bound by the factor in one ENCODE ChIP-seq experiment

Putative targets (700):
DNAJB11, WASF2, DCTN4, GBA1LP, H2AZ2, STARD7, CHD8, MMAB, FNBP4, NPHP4, GET3, TTLL5, MED24, CYB5R5, SKA2, LIN52, BPGM, HYCC1, ANKRD27, PPP1R3F, UNG, PNKP, TOM1, ACTR1A, TNRC6B,
RWDD1, SCAI, DDX50, CCDC61, ARHGAP19-SLIT1, PSMA3-AS1, HINT2, CKAP2L, LRRC56, ANKRD30BL, ZFYVE21, CCNG1, PNKD, TMEM94, USP42, FKBP14, LINC00921, AAMP, SNRPA, ZNF695, ALKBH7, PTBP1, MRPL37, USP5, CCDC106,
ABCA11P, DUSP10, CHCHD2, KMT2E-AS1, EIF5, IP6K1, CDR2, MPV17L2, TMEM242, SHC1, RBX1, MLH1, PNPO, PTP4A1, PTP4A3, PER2, AP3M2, HNRNPUL1, ARID4B, JARID2, PSMB3, SUFU, BCL2L1, USP1, DCTPP1,
PUSL1, BTD, NR3C2, RRP9, WBP11, KRTAP5-6, MCM3, RNF121, MCM5, ZSWIM4, TRAFD1, RPS6KA5, CEP131, KMT5A, TBCCD1, DAZAP2, ZNF556, CDC23, GSS, XRCC3, ZNF574, MARCHF2, EED, MSMO1, RCL1,
SORT1, OPA3, MIR3648-1, GPR108, DRC10, ARAF, RELA, SPAG7, IMMP1L, SOCS5, NMT1, EXOC5, ID2, PDE6D, MTFP1, RPN2, KIF1B, MANF, ABHD2, HNRNPR, EIF4A1, ELMO2, FER, GOLT1B, TYK2,
TMEM33, FRYL, SNORA48, RAB11B, LIN37, JPT1, ZBTB5, SAP30L, FOXK2, ZNF211, PHPT1, PODNL1, TMEM38A, H3-3B, ZNF555, STIL, NAIF1, MTMR4, ZNF689, HDAC4, MSANTD4, CAMTA1, HNRNPA1P10, GLCCI1, POFUT1,
RAB4B-EGLN2, RBM27, NFKBIB, BABAM1, SYVN1, DNAJB5, RNF5P1, BANP, STXBP5, H2AC15, ERCC2, SPTLC2, AKTIP, SMC4, CALR, RAB40B, BUB1, GLRX5, CHAF1A, RSPRY1, ZSCAN20, KCTD2, SCAND2P, USF3, EVI5L,
TRAF7, GPR137C, CYTH2, SNORD57, GPT, KPNA4, PNN, ACAP3, SDF2L1, GIPC1, YPEL2, LRRC45, MDC1, E2F4, BMF, ACAT2, PANK2, TRAF2, EEF1D, LAPTM4A, WHAMM, H2BC7, MON1B, H2AJ, PWWP2A,
NFIA, FUBP1, KAT6B, CHD2, FBXO5, ZNF564, AMN1, TBC1D10B, ARID3A, H3C2, DDX54, YIF1A, ABCB8, RGS9BP, PSME3IP1, EFNB2, MED29, DDX49, SFXN5, SNORD104, ATF7, EIF2AK3, MRPL28, SEL1L, E2F3,
UBE2I, DPAGT1, CDK19, AP5Z1, RUVBL1, ARVCF, RSRC2, IVD, MATCAP1, MIR658, CYB5B, TDRKH, CCNL2, ISOC2, SP2, HSD17B12, RTN4, HLTF, AGPAT1, DLGAP5, SERTAD1, IFT80, CBX5, SPC25, TMX2-CTNND1,
RRM2, HMGCS1, BCAS3, FYN, RPLP0, DNAJC27-AS1, SPCS3, ZSWIM1, PHTF2, SNORD60, LRCH4, AP5M1, DROSHA, SWSAP1, PLEKHA8, NFATC2IP, UBALD2, CBLB, CHD6, MIR3652, ANKHD1, TPX2, GATAD2B, RAB5B, H2AC4,
ZNF8, PDXP, SRSF6, COPE, PHF20, RNF13, FBXO24, FAM111B, JUP, MEAK7, G3BP1, TXNDC16, CREB3L3, ACTL6A, ZRANB3, SIRT2, RBM42, ZBTB3, POGLUT2, H2BC3, KLF6, ZBTB20, PRDM10, FBH1, MED19,
INTS4, TOM1L2, PPP3CB, RUMY4, ETV5, ULK4, ANP32E, KIF24, ARRDC4, SHARPIN, FANCF, AKAP8L, RBM4, ZNF436, PRR11, RFWD3, TCF3, TRIP10, FAM120B, CEP89, TBX6, OSBPL2, RAB8A, RHBDD3, DNAJC27,
MXD1, USP16, H2BC8, SH3GL1, NEMP1, SIN3A, BAZ1B, STX5, UBR1, PRDM10-DT, SAP30L-AS1, MPHOSPH10, COQ8A, CDCA2, H2AC8, DHRS2, MPND, CKS1B, ATP5MC1, MYH10, NF2, NFE2L1, AZIN1, RECQL, ORC2,
NFYA, BPIFB2, ANKZF1, LMBR1L, SPRYD3, UBOX5, CYB5A, GCA, ATP5IF1, SACK1D, AP3S2, ZNF519, ARID2, DCAF11, EXOC4, ROGDI, SNORA50C, NUDC, FDFT1, ORMDL2, ROCK1P1, NUBP2, HACL1, YTHDC1, MIR3651,
COQ7, NUDT16, KPNB1, IER5L, SLC26A2, ZNF691, XAB2, SFPQ, OGFOD2, CREB3L2, DDOST, NLK, MAP3K3, SIPA1, PRKACA, PMS2, KMT2E, ZMYM5, TPRN, STT3A, SLC25A25, TPCN1, ORC6, KCNQ1OT1, PABPN1,
SPC24, STIP1, SP1, PRADC1, IDH1, HIBADH, P4HB, FASTKD5, PGD, DRC3, AURKA, CSTF1, BORA, HOMEZ, TMEM160, TARS2, SNORD59A, CREB3L4, ELP4, KHSRP, ABCA7, KCTD9, MAF1, ARHGAP19, NCOA2,
H2AC6, IBTK, JPT2, TRAPPC6A, TMEM184C, TCP1, IARS1, HMGB2, CHCHD6, MTHFD2, TOP2A, MIR638, TMEM53, ARID4A, ING1, GTF3C5, ZSWIM3, ENSA, GMNN, MACO1, MXD4, TMEM45A, DUSP14, MTOR, PLAGL2,
RUVBL2, GATAD2A, DDA1, PRMT1, H2BC4, OSBP, RAP2A, AEN, NUMB, COX6B1, KLF5, METTL2A, MYH7B, YBX1, RNF181, SAXO6, ZMYM2, TESK2, OLMALINC, ANKHD1-EIF4EBP3, BLM, FAM161A, TCERG1, ZNF143, DCAF7,
RAB3A, MTERF4, H3C3, XPO1, ATP5PD, HEXIM2, KMT5C, H2BC15, NUDT2, NEK10, KNTC1, CHRNB3, PCNX3, MIR1-2, ZNF687, ANKRD54, PI4K2A, SNORA84, WDR62, FZD1, PPP2R3C, PIP4P1, RAD51B, NXT1, MAP3K11,
CCDC137, XBP1, CCT7, FAM110A, TOMM40, MCEE, TUBB4B, RRBP1, DCAF15, GBF1, SLC39A1, UBE2C, SCARNA13, MEGF9, SNX15, BUB3, NIPAL3, RABL3, ACYP1, NGDN, MZT1, ADD1, VCP, BAX, VWA5A,
UVRAG, ID1, TMEM161A, RNF34, HSP90B1, WDR81, BHLHE40, KIAA0319L, SARNP, ANKRD16, SLC25A42, ARL16, B4GALT5, CTDSP1, NARF, KANSL2, STK40, PARP3, AP2A1, PRPF40A, HSPA8, ZNF714, PAF1, MVK, GTPBP1,
PPM1K, RNF6, MIR1282, HNRNPC, THAP8, H2AC7, QPCTL, HNRNPL, RBM15, SPSB3, EMC9, MIR4479, BMAL1, PLEKHH2, DCAKD, MTMR12, GTF2E1, EWSR1, AARS1, ANKRD11, GYS1, PPME1, HNRNPLL, SLC25A28, DDX39A,
SLC2A8, SNORD86, PDP2, CENPA, SNORD56, MTFR2, TSKU, CNPY3, BLOC1S3, MRPL18, CSDE1, RPL18A, LCA5, MIR4258, UBP1, TOMM40L, BIVM, HSPA5, FLAD1, AIMP2, MIR663B, CDKN3, CENPM, PCLAF, GOT1,
DGCR8, SAMHD1, R3HDM1, ARL4A, AGFG2, WDR89, TTBK2, ACOT8, GOLGB1, PPM1B, KCNAB2, KLHDC10, GRK6, ATG9A, MIR4690, GOLPH3L, VPS35, SLC25A19, ZNF101, UGP2, NBR1, TENT5B, ZNF219, KAT7, RFX1,
CNOT1, ZNF77, GGPS1, PLCL1, RAB4B, TMEM60, AGPAT5, GSK3B, CDCA3, PRORP, PGP, EPM2AIP1, CDK2AP2, CDC6, ACAP2, NCDN, SNHG10, HSPB6, INCENP, HRAS, WBP1, ABHD17B, DCUN1D4, KATNB1, HGS,
NT5C2, GNA12, TIGD5, NAA35, CNOT3, TLE6, OIP5-AS1, MIR22HG, EXOC3L1, LENG1, PCF11, TMX2, FDXR, COPZ1, ALDH6A1, ATP5F1B, CEP68, INTS3, DOLPP1, TPRA1, CYLD, YIPF4, LINC00242, NYNRIN, EIF3F,
ARL6IP6, DSTYK, LMAN2, ASF1B, ZDHHC5, H3C4, HNRNPA1, GGCT, SNRPD2, YJU2, IFT140, HBP1, MIR3193, DNM2, GLO1, RAD54L, ANKRD39, MYH9, C2CD3, OTUB2, CTPS1, CEP164, ZNF775, CDK5RAP3, KDM4B

Experiment (factor, cell type, genome): IRF3 HEPG2 HG19
